# PMC5388800 F1

Organism: Homo sapiens
Source: Enrichr library PFOCR Pathways 2023
Set type: genes read from a pathway figure of a published paper
Resource: https://pfocr.wikipathways.org/

Genes (9):
CD34, CD28, DNMT3A, CD4, CD70, FAS, IFNG, PFKFB3, BMF

Study: PMC5388800
